GO term: endoplasmic reticulum chaperone complex
Species: Caenorhabditis elegans
Database: Gene Ontology annotations
Description: A protein complex that is located in the endoplasmic reticulum and is composed of chaperone proteins, including BiP, GRP94; CaBP1, protein disulfide isomerase (PDI), ERdj3, cyclophilin B, ERp72, GRP170, UDP-glucosyltransferase, and SDF2-L1.
Identifier: GO:0034663
Synonyms: ER chaperone complex
Parent terms: is a endoplasmic reticulum protein-containing complex
Aspect: cellular component
Evidence codes: IBA biological aspect of ancestor; ISS sequence or structural similarity

Genes annotated directly (4):
- T24H7.2 (Hypoxia up-regulated protein 1): part of, IBA
- hsp-3 (Heat shock 70 kDa protein C): part of, IBA; ISS PMID:11779465
- T14G8.3 (Hypoxia up-regulated protein 1): part of, IBA
- hsp-4 (Endoplasmic reticulum chaperone BiP homolog;Heat shock 70 kDa protein D): part of, IBA; ISS PMID:11779465
